Organism: Homo sapiens
Source: Gene Ontology annotations
Aspect: biological process
Evidence codes: IEA electronic annotation

Genes annotated directly (1):
- BCL11A (BCL11 transcription factor A): involved in, IEA

GO term: negative regulation of branching morphogenesis of a nerve
Any process that stops, prevents, or reduces the frequency, rate or extent of branching morphogenesis of a nerve.
Identifier: GO:2000173
Parent terms: is a negative regulation of developmental process; is a negative regulation of multicellular organismal process; is a regulation of branching morphogenesis of a nerve
Regulates: negatively regulates branching morphogenesis of a nerve
